# PMC4532404 F8

Organism: Homo sapiens
Source: Enrichr library PFOCR Pathways 2023
Set type: genes read from a pathway figure of a published paper
Resource: https://pfocr.wikipathways.org/

Genes (9):
ABI2, APC, F2, GAL, GSN, INS, INS2, PXN, VCL

Study: PMC4532404
